Relations of Homo sapiens ITGA10 in curated interaction databases, through Pathway Commons

ITGA10 interacts with ITGB1 (BioGRID/HPRD) [PMID 9685391]; KIF14 (BioGRID) [PMID 31586073]; PRC1 (BioGRID) [PMID 31586073].
ITGA10 is in a complex with ITGB1 (IntAct/CORUM) [PMID 9685391, 12297042, 14681455, 19693543].